# chylomicron retention disease

Organism: Xenopus tropicalis
Source: Alliance of Genome Resources disease annotations
Evidence codes: IEA electronic annotation

A lipid metabolism disorder characterized by malnutrition, failure to thrive, growth failure, vitamin E deficiency and the absence of chylomicrons and apolipoprotein B48 post-prandially. It has an autosomal recessive inheritance pattern and has material basis in mutations in the SAR1B gene on chromosome 5q31.1.

Associated genes (3):
- pitpna (phosphatidylinositol transfer protein alpha): implicated via orthology, IEA based on Pitpna (Mmu)
- sar1a (secretion associated, Ras related GTPase 1A): implicated via orthology, IEA based on SAR1 (Sce), sar1b (Dre)
- sar1b (secretion associated, Ras related GTPase 1B): implicated via orthology, IEA based on SAR1 (Sce), SAR1B (Hsa), Sar1b (Mmu), sar1b (Dre)

Identifier: DOID:0060357
Synonyms: ANDD; Anderson disease; Anderson syndrome; CMRD; hypobetalipoproteinemia with accumulation of apolipoprotein B-like protein in intestinal cells; lipid transport defect of intestine
Parent terms: is a hypobetalipoproteinemia; is a Malabsorption Syndromes
